Organism: Homo sapiens
Source: DisGeNET, all sources
Class: Disease or Syndrome

Score 0.3 or more (1):
AR

Score 0.1 to 0.3 (6):
- FKBP4 (FKBP prolyl isomerase 4)
- MTNR1B (melatonin receptor 1B)
- PLAT (plasminogen activator, tissue type)
- SMS (spermine synthase)
- LBX1 (ladybird homeobox 1)
- RSS

Score below 0.1, mostly text-mined (240):
ESR1 LEP IL6 MATN1 EGFR ESR2 GART PAICS ADGRG6 CALM1 F5 IGF1 MTHFR C20orf181 AMH MMP3 MT2A MTNR1A TP53 TPH1 BNC2 TMPRSS6 TSPAN33 STS BDNF
CST3 CTNNB1 FBN1 FBN2 GPER1 GPX3 LEPR NTF3 TNFRSF11B SERPINE1 PAX1 PITX1 PON1 BRD2 SHBG SRY SULT1E1 TGFB1 TIMP2 VDR VEGFA EOS TP63 SOCS3 ADIPOQ
NCOA2 SIRT1 PYCARD PDXP SLC39A8 POC5 IS1 MIR15A MIR494 AANAT ABO ACP3 ACTB ADRA1D ALB APC APOD APOE ARF6 ARG1 ARSF ASL ATP2A2 ATP2B4 BGLAP
BMP4 BTF3P11 CALCA CALM2 CALM3 CASP3 RUNX2 CD38 CDH13 CDKN2A CHI3L1 CLU CLTC COL4A2 COL11A1 COL11A2 COMP MAP3K8 CREBBP CRP CYP2C19 DBP DLST DMD DPP4
DUSP2 EPO F2 F3 FGFR3 FGR FN1 NR5A1 GAD1 GC GHSR MSH6 HDAC2 HGF HOXA10 HSPG2 IGFBP7 IL1A IL1B IL5 IL10 ITGA2B KLK1 KRAS LCN2
LGALS1 LGALS3 LRPAP1 KITLG MKI67 MT1A MT1B MT1E MT1F MT1G MT1H MT1JP MT1M MT1L MT1X NRGN REG3A PAX3 PBX1 PLG PMCH MAPK7 PSD PSMD4 RARB
PRPH2 S100A12 SFPQ SRSF1 ITSN1 SLC4A1 SOX9 SRD5A2 STAT4 TGM2 THRSP TIMP1 TNF TXN BEST1 VWF UXT TNFSF11 AKR1C3 PROM1 ASAP2 USP8 MSC GPR50 GDF15
NDRG1 MYBBP1A CHL1 MRPS30 PAPOLA ADAMTS13 KAT7 PDAP1 TUSC2 SIRT5 SMUG1 TMEFF2 HECTD1 SETBP1 CNTNAP2 PELP1 CD274 TBX21 ASAP1 ADIPOR1 APH1A CLEC1B HSD17B7 MTPAP LAPTM4B
SOX6 MIB1 PCDH10 MIER1 MID1IP1 SOX17 NUCKS1 AHNAK IRX1 FUZ VANGL1 SPRY4 DOT1L IL17RC ADGRG7 DPP9 NLRP3 OCIAD2 HJV NEAT1 C17orf67 SPATA21 MIRLET7I MIR126 MIR130A
MIR134 MIR145 MIR183 MIR185 MIR191 MIR192 MIR222 MIR93 PALM2AKAP2 MT1IP MIR675 CDKN2B-AS1 MIR4300 OCLN H3P10

Disease: Androgen-Insensitivity Syndrome
UMLS: C0039585
